# Luminal progenitor cell_Breast_Human

Organism: Homo sapiens
Source: Harmonizome dataset CellMarker Gene-Cell Type Associations
Set type: cell type
Association: gene-cell type associations by data aggregation
Measurement: association by data aggregation

Luminal progenitor cell cell from Breast tissue from Human (CL_0009116) (CellMarker)

Genes (12):
ALDH1A3 CD24 CD44 EZH2 GABRP ITGA6 KIT KRT19 KRT5 PROM1 SLPI TNFRSF11A
